RO4938581
Homo sapiens, DGIdb

Targets (4):
- GABRA1 (gamma-aminobutyric acid type A receptor subunit alpha1): modulator; GuideToPharmacology
- GABRA2 (gamma-aminobutyric acid type A receptor subunit alpha2): modulator; GuideToPharmacology
- GABRA3 (gamma-aminobutyric acid type A receptor subunit alpha3): modulator; GuideToPharmacology
- GABRA5 (gamma-aminobutyric acid type A receptor subunit alpha5): modulator; GuideToPharmacology
